Organism: Xenopus tropicalis
Source: Gene Ontology annotations
Aspect: molecular function
Evidence codes: IBA biological aspect of ancestor

Genes annotated directly (1):
- siva1 (SIVA1, apoptosis-inducing factor): enables, IBA

GO term: CD27 receptor binding
Binding to a CD27, a receptor found on the surface of T cells and some B cells and NK cells.
Identifier: GO:0005175
Parent terms: is a tumor necrosis factor receptor superfamily binding
